Organism: Xenopus laevis
Source: Gene Ontology annotations
Aspect: biological process
Evidence codes: ISS sequence or structural similarity

Genes annotated directly (1):
- tesc.L (tescalcin L homeolog): acts upstream of or within, ISS

GO term: positive regulation of sodium:proton antiporter activity
Any process that activates or increases the activity of a sodium:hydrogen antiporter, which catalyzes the reaction: Na+(out) + H+(in) = Na+(in) + H+(out).
Identifier: GO:0032417
Synonyms: positive regulation of sodium:hydrogen antiporter activity; up regulation of sodium:hydrogen antiporter activity; up-regulation of sodium:hydrogen antiporter activity; upregulation of sodium:hydrogen antiporter activity
Parent terms: is a positive regulation of sodium ion transmembrane transporter activity
